microRNA set: CGGCUCU
Species: Homo sapiens
Database: miEAA, miRBase Seed family mature

microRNAs (1):
hsa-miR-6741-3p
